Organism: Homo sapiens
Source: Human Phenotype Ontology gene annotations

Genes with this phenotype in their diseases (21):
- AMMECR1 (AMMECR nuclear protein 1): midface hypoplasia, hearing impairment, elliptocytosis, and nephrocalcinosis (OMIM:300990)
- B3GALT6 (beta-1,3-galactosyltransferase 6): Al-Gazali Syndrome (OMIM:609465, 1/1); spondyloepimetaphyseal dysplasia with joint laxity, type 1, with or without fractures (OMIM:271640)
- BGN (biglycan): Meester-Loeys syndrome (OMIM:300989, 3/6)
- CREBBP (CREB binding lysine acetyltransferase): Rubinstein-Taybi syndrome due to CREBBP mutations (OMIM:180849, 1/1); Rubinstein-Taybi syndrome due to CREBBP mutations (ORPHA:353277, frequent); Rubinstein-Taybi syndrome due to 16p13.3 microdeletion (ORPHA:353281, frequent)
- DLK1 (delta like non-canonical Notch ligand 1): Kagami-Ogata syndrome due to paternal uniparental disomy of chromosome 14 (ORPHA:96334, occasional)
- EP300 (EP300 lysine acetyltransferase): Rubinstein-Taybi syndrome due to CREBBP mutations (OMIM:180849, 1/1); Rubinstein-Taybi syndrome due to EP300 haploinsufficiency (ORPHA:353284, frequent)
- EXOSC2 (exosome component 2): retinitis pigmentosa-hearing loss-premature aging-short stature-facial dysmorphism syndrome (OMIM:617763, 2/3)
- FBXO11 (F-box protein 11): intellectual developmental disorder with dysmorphic facies and behavioral abnormalities (OMIM:618089, 1/20)
- FLNA (filamin A): otopalatodigital syndrome type 1 (OMIM:311300)
- FLNB (filamin B): Larsen syndrome (ORPHA:503, very frequent)
- GATAD2B (GATA zinc finger domain containing 2B): Severe intellectual disability-poor language-strabismus-grimacing face-long fingers syndrome (ORPHA:363686, occasional)
- GPC4 (glypican 4): Keipert syndrome (OMIM:301026, 7/10); Keipert syndrome (ORPHA:2662, very frequent)
- HS2ST1 (heparan sulfate 2-O-sulfotransferase 1): neurofacioskeletal syndrome with or without renal agenesis (OMIM:619194, 2/4)
- KIF22 (kinesin family member 22): spondyloepimetaphyseal dysplasia with multiple dislocations (OMIM:603546)
- MEG3 (maternally expressed 3): Kagami-Ogata syndrome due to paternal uniparental disomy of chromosome 14 (ORPHA:96334, occasional)
- RNU4ATAC (RNA, U4atac small nuclear): Microcephalic osteodysplastic primordial dwarfism types I and III (ORPHA:2636, very frequent)
- RTL1 (retrotransposon Gag like 1): Kagami-Ogata syndrome due to paternal uniparental disomy of chromosome 14 (ORPHA:96334, occasional)
- SETD5 (SET domain containing 5): intellectual disability-facial dysmorphism syndrome due to SETD5 haploinsufficiency (OMIM:615761, 1/2)
- SMARCA2 (SWI/SNF related BAF chromatin remodeling complex subunit ATPase 2): intellectual disability-sparse hair-brachydactyly syndrome (OMIM:601358, 21/35); Nicolaides-Baraitser syndrome (ORPHA:3051, frequent)
- WDR19 (WD repeat domain 19): cranioectodermal dysplasia 4 (OMIM:614378, 2/2)
- WLS (Wnt ligand secretion mediator): Zaki syndrome (OMIM:619648, 4/9)

Further genes annotated to more specific terms (6):
B3GAT3, CHST3, FGFR2, GNAS, HOXD13, IFT122

Phenotype: Broad distal phalanx of finger
Abnormally wide (broad) distal phalanx of finger.
Identifier: HP:0009836
Synonyms: Broad distal phalanges; Broad distal phalanges of the hand; Broad distal phalanx; Broad outermost finger bone; Broad terminal phalanges; Broad, square ends of distal phalanges
Parent terms: is a Broad phalanges of the hand; is a Abnormal distal phalanx morphology of finger
Child terms with annotated genes: Broad distal phalanx of the thumb (4); Broad distal phalanges of all fingers (3)
